# NFAT5 (nuclear factor of activated T cells 5)

Organism: Homo sapiens
Source: ChEA3 tissue library, all tissues
Content: genes co-expressed with the factor in samples of this tissue

Co-expressed genes (300):
SMG1, MACF1, UTRN, FAM241A, AP000769.1, LPP, BLOC1S6, CFLAR, UBR4, KIAA1328, SMG1P1, VPS13D, AFF4, LRBA, ARHGEF12, TRIP12, SFT2D2, BIRC6, ITPRID2, MED13L, REL, RNF169, VPS13C, SLC38A2, DDX17,
RPAP2, NUFIP2, WDFY3, BLTP1, KITLG, AHNAK, WASH5P, FRK, WNK1, ELK4, PCNX1, USP53, TBX3, ATP9B, AKAP13, HUWE1, FNDC3B, HECTD4, VPS13B, TAOK1, MED13, ZBED6, SRRM2, DST, B4GALNT2,
MORC4, TMEM45A, KMT2A, MIPOL1, CHD2, EP300, CCDC125, ITPR2, PEAK1, SULT1B1, OGT, SMG1P3, ARHGAP29, ROCK2, MYCBP2, NF1, USP34, HECTD1, ERBIN, RREB1, NEDD4, DOCK5, HAPSTR1, MARK2P8, LNPEP,
TRIO, DGKH, YAP1, RALGAPB, WDR26, MYLK, RNF213, FAT1, KIAA1671, FSIP2, SLK, ASXL2, NR2C2, GOLGB1, KMT2C, CREBBP, SP1, LMO7, DNAJC10, COBLL1, CREB3L2, SMAD4, SRCAP, ZNF562, MAVS,
AAK1, SPG11, RASEF, NUP98, PDP1, EPG5, MALT1, MARF1, CFAP54, TMEM131, NOPCHAP1, HERC1, CDC27, AFF1, STRN, HIVEP2, RIC1, TAF1, NOTCH2NLA, NOTCH2, REV3L, CNOT1, ATM, USP24, ARFGEF2,
SPTBN1, MTCL2, RBMS2, CLIP1, BMPR2, DMXL1, TRRAP, TGOLN2, DDX6, CMIP, SGCD, INTU, ASTN2, IGF2R, KAT6A, UBR5, CDC42EP3P1, TEAD1, RANBP2, VPS13A, ADAMTSL3, TMOD3, ATXN3, MAML2, CLN5,
TMEM212, TANC2, GCNT2P1, UHMK1, TASOR2, CPD, FAM228B, FTO, MMP20, AHR, SECISBP2L, EIF2AK2, TRIM56, TACC1, KDM7A, RP11-747H7.1, HELZ, TUBB8P1, MCFD2, OFD1P17, ATP11B, SH3D19, PHC3, TEP1, ASS1P5,
SYNE1, DNHD1, CICP19, POLR2J3, MPV17L, MKX, CDK12, UGGT1, SZT2, MBD5, SNTB2, SETD2, NBPF10, AC073135.8, CICP6, RP11-1148O4.1, ANKRD17, SH3PXD2A, CEP350, RNF43, TMCC3, PFN1P2, HIVEP1, NIPBL, ZNF655,
AKAP11, WDPCP, ZBTB37, DDHD1, DUXAP1, ARIH1, TANC1, CTNND1, GABRA6, MAN1A2P1, ESYT2, CCDC144A, MBNL2, TNS1, MTRNR2L1, CEMIP2, PTBP3, PURB, RP4-738P11.4, TAB3, FAM13B, ATXN7, OTUD4, KMT2D, RP11-124L9.2,
RBM33, RP11-420J11.1, ATP2B4, CYB5R4, ATXN1, ERRFI1, AP1G1, HOOK3, ZC3H11A, TET2, LIMD1, SLMAP, FRY, MECP2, ZNF264, HIPK2, AHCTF1, ASCC3, TIGD1, PTPN14, MICAL3, HTT, MRTFB, BRAF, IL6ST,
PCSK7, PLBD2, HERC4, AWAT1, FRYL, MTRNR2L6, BRWD3, HIPK3, WTIP, PHF12, RBM17P2, SMAD2, TMEM182, CICP14, ZKSCAN8, VWC2, DYNC1H1, ANKLE2, PPP1R8P1, YLPM1, TJP1, MBNL3, SOS1, VMP1, TRAPPC10,
ASB3, USF3, KIF13A, ANO6, ERVW-1, RUNX1, HELB, TFPI, RALGAPA1, AGO2, ACOT11, ACER2, ATF7, COX4I1P1, PLCG2, ODF2L, GSK3B, DENND4C, RELCH, SYNE2, SASH1, N4BP2L2, KYNU, ROCK1, CLASP1
